# pexophagy

Organism: Arabidopsis thaliana
Source: Gene Ontology annotations
Aspect: biological process
Evidence codes: IBA biological aspect of ancestor

The selective autophagy process in which a peroxisome is degraded by macroautophagy.

Genes annotated directly: involved in, IBA (9):
- VPS15 (protein kinase family protein / WD-40 repeat family protein)
- AT4G30790 (autophagy-like protein)
- G18E (autophagy-related protein 18E)
- ATG2
- ATG18D (autophagy 18 D-like protein)
- ATG18C (autophagy-like protein)
- ATG18B (autophagy 18 B-like protein)
- AtATG18a (Transducin/WD40 repeat-like superfamily protein)
- VPS34 (vacuolar protein sorting 34)

Identifier: GO:0000425
Synonyms: macropexophagy
Parent terms: is a macroautophagy; is a autophagy of peroxisome
